Organism: Rattus norvegicus
Source: Gene Ontology annotations
Aspect: cellular component
Evidence codes: IDA direct assay; IEA electronic annotation; ISO sequence orthology; TAS traceable author statement

Genes annotated directly (6):
- Acr (acrosin): located in, TAS PMID:12398221
- C4bpa (complement component 4 binding protein, alpha): located in, ISO
- Cylc1 (cylicin 1): located in, ISO
- Dld (dihydrolipoamide dehydrogenase): located in, ISO
- Spaca3 (sperm acrosome associated 3): located in, IEA; ISO
- Zp3r (zona pellucida 3 receptor): located in, IDA PMID:12737520; IEA

GO term: acrosomal matrix
A structural framework, or 'dense core' at the interior of an acrosome. May regulate the distribution of hydrolases within the acrosome and their release during the acrosome reaction.
Identifier: GO:0043159
Parent terms: is a cellular anatomical structure; part of acrosomal vesicle; part of vacuole
